Relations of Homo sapiens SNORA5C in curated interaction databases, through Pathway Commons

SNORA5C interacts with SIRT7 (BioGRID) [PMID 26867678].